Compound: Linoleoyl Ethanolamide
Species: Homo sapiens
Database: Probes & Drugs

Targets (7):
- HPGD (15-hydroxyprostaglandin dehydrogenase): biochemical pActivity 4.4
- ALDH1A1 (aldehyde dehydrogenase 1 family member A1): biochemical pActivity 5.05
- TRPV1 (transient receptor potential cation channel subfamily V member 1): biochemical pActivity 6.2
- CNR2 (cannabinoid receptor 2): biochemical pActivity 4.6
- CNR1 (cannabinoid receptor 1): biochemical pActivity 5.0
- TRPV2 (transient receptor potential cation channel subfamily V member 2): cellular pActivity 6.02
- FAAH (fatty acid amide hydrolase): biochemical pActivity 5.12
